BERBAMINE
Homo sapiens, Probes & Drugs

Targets (12):
- CHRM1 (cholinergic receptor muscarinic 1): biochemical pActivity 6.72
- CHRM2 (cholinergic receptor muscarinic 2): biochemical pActivity 6.72
- CHRM3 (cholinergic receptor muscarinic 3): biochemical pActivity 6.72
- CHRM4 (cholinergic receptor muscarinic 4): biochemical pActivity 6.72
- CHRM5 (cholinergic receptor muscarinic 5): biochemical pActivity 6.72
- CYP3A4 (cytochrome P450 family 3 subfamily A member 4): biochemical pActivity 4.7
- HSD17B10 (hydroxysteroid 17-beta dehydrogenase 10): biochemical pActivity 4.5
- KCNN2 (potassium calcium-activated channel subfamily N member 2): cellular pActivity 6.55
- KCNN3 (potassium calcium-activated channel subfamily N member 3): cellular pActivity 6.17
- LEF: biochemical pActivity 5.5
- PDE1A (phosphodiesterase 1A): biochemical pActivity 4.66
- REP: biochemical pActivity 5.1
